# Ectrodactyly cleft palate syndrome

Organism: Homo sapiens
Source: Enrichr library Rare Diseases GeneRIF ARCHS4 Predictions
Set type: genes associated with a disease
Resource: https://www.ncbi.nlm.nih.gov/gene/about-generif

Genes (200):
FBLIM1, BAIAP2L1, SACK1H, JAG1, CDC42EP4, EVPL, COL17A1, DLG5, CCDC8, PLCH2, PPL, GRHL2, ITGA6, TANC1, IRS1, SACK1G, PTPRF, GJB4, IRF6, PKP1, PLXNB1, EFNB1, SFN, KRTDAP, GPR87,
LCE2B, PTGFRN, LAD1, LAMA5, GJB6, SLC22A23, KRT6C, FXYD3, DSG1, C1orf116, KLHL7, LYPD3, AMOTL1, TP63, KPLCE, IGFL3, KLK7, ZNF750, HES2, ESRP2, LAMA3, PTK7, NOTCH3, CBLC, PTPRK,
ALOXE3, SCNN1A, ESRP1, NEO1, PLS3, HAS3, CRYBG2, JUP, SEMA3F, MICALL1, GJB2, RHOD, SERPINB5, CNOT12, ANXA8, PLEKHG5, IL20RB, SERPINB13, SACK1B, KRT1, MYO1B, NECTIN4, KRT17, ARHGEF34P, MMP10,
CDC42BPB, FLG2, KRT15, ABCA12, RARG, CEP170B, DUOX1, NECTIN1, CD24, DMKN, DDR1, ITGB4, CAPNS2, KRT16, ALS2CL, LAMC2, WFDC5, PTPN14, CLDN1, CTTNBP2NL, IVL, YAP1, ANXA8L1, THSD4, ARHGEF5,
FHIP1A, CTNND1, ITGB6, EPN2, DLX2, INAVA, PKP3, MAPKBP1, AHNAK2, CDC42BPG, GJB3, PGLYRP3, GIPC1, EHF, AJUBA, KRT6A, LAMB3, GRHL3, TRIM16, PFN2, DSG3, CSNK1E, KRT5, PPP1R13L, CERS3,
FERMT1, DAB2IP, ADGRF4, F3, F11R, DSC2, KLF5, TACSTD2, DSC1, EPHB4, CALML3, SH3PXD2B, PNLIPRP3, RIPK4, DSG2, IRX4, TRIM29, CD109, LRRC8A, LGALS7, LSR, LIMA1, CELSR1, FGFBP1, CLCA2,
COL7A1, DSC3, FZD6, KLK5, AQP3, PERP, CWH43, PTHLH, DUOXA1, S100A14, PCDH1, IGSF3, PLXNA1, SPINT1, BCAM, KIAA1671, DBN1, KRT6B, C22orf23, AFDN, SOX15, PROM2, CALML5, NXN, CDH3,
GJB5, C6orf132, SDC1, KCTD11, LPAR3, TNS4, TINAGL1, CDH1, SERINC2, BNC1, FLNB, FAT2, RAB25, KRT75, KRT14, MAP3K6, DSP, EPPK1, GPC1, EFNB2, CPA4, HR, FOXN1, IFFO2, NHSL3
